# embryonic brain

Organism: Rattus norvegicus
Source: TISSUES (Jensen lab), knowledge channel; confidence from 1 to 5
Aspect: BrendaTissueOBO

Genes annotated directly: confidence 4, UniProtKB-RC (10):
Dbn1, B3gat2, Psmb3, Vdac1, Vopp1, Osgep, Shox2, Ckb, Bcl10, Eno1

Identifier: BTO:0004726
Parent terms: is a brain; part of embryo
